combined or isolated pituitary growth hormone deficiency 7
Danio rerio, Alliance of Genome Resources disease annotations

A combined pituitary hormone deficiency that has material basis in compound heterozygous mutation in the RNPC3 gene on chromosome 1p21.

Identifier: DOID:0061016
Synonyms: CPHD7; IGHD5; isolated growth hormone deficiency, type 5; isolated growth hormone deficiency type V; RNPC3-related disorder
Parent terms: is a autosomal recessive disease; is a isolated growth hormone deficiency; is a combined pituitary hormone deficiency
Evidence codes: IEA electronic annotation

Associated genes (1):
- rnpc3 (RNA-binding region (RNP1, RRM) containing 3): implicated via orthology, IEA based on RNPC3 (Hsa)
